# GO0005762 mitochondrial large ribosomal subunit

Organism: Mus musculus
Source: miEAA, miRWalk GO mature

microRNAs (2):
mmu-miR-124-3p, mmu-miR-7b-5p
